Organism: Homo sapiens
Source: miEAA, NPInter precursor

microRNAs (1):
hsa-mir-6807

microRNA set: RP11-74E22.3
